Organism: Homo sapiens
Source: Harmonizome dataset DisGeNET Gene-Disease Associations
Set type: disease
Association: gene-disease associations curated from genetic association studies
Measurement: genetic association by data aggregation from genome-wide association and other genetic association studies

Genes (24):
CXCR4 DYRK1A DYRK1B ERVW-1 GJB2 GJB6 GPT IL1B ITGB2 KLRC4-KLRK1 KLRK1 KMT2A LRP2 MCF2L NDUFS4 NHS RMND1 RNASET2 SLC26A4 TLR2 TLR4 TLR9 TNF TYRP1

Gene list: Congenital Cytomegalovirus Infection
Link: https://www.disgenet.org/browser/0/1/0/C0158945
